Organism: Homo sapiens
Source: Harmonizome dataset GeneSigDB Published Gene Signatures
Set type: PubMedID
Association: gene-PubMedID associations by PubMedID of publication reporting gene signature
Measurement: association by data aggregation

Genes (29):
- BTG1 (BTG anti-proliferation factor 1)
- C3orf52 (chromosome 3 open reading frame 52)
- CCL15 (C-C motif chemokine ligand 15)
- CD302 (CD302 molecule)
- CMAS (cytidine monophosphate N-acetylneuraminic acid synthetase)
- COL10A1 (collagen type X alpha 1 chain)
- DSP (desmoplakin)
- FABP7 (fatty acid binding protein 7)
- HLA-DQA1 (major histocompatibility complex, class II, DQ alpha 1)
- HLA-DQB1 (major histocompatibility complex, class II, DQ beta 1)
- HLA-DRB4 (major histocompatibility complex, class II, DR beta 4)
- HSP90AB1 (heat shock protein 90 alpha family class B member 1)
- INHBA (inhibin subunit beta A)
- MATN2 (matrilin 2)
- MCAM (melanoma cell adhesion molecule)
- MMP1 (matrix metallopeptidase 1)
- MRC1 (mannose receptor C-type 1)
- MS4A6A (membrane spanning 4-domains A6A)
- MYO6 (myosin VI)
- NLGN4X (neuroligin 4 X-linked)
- PARVB (parvin beta)
- PLTP (phospholipid transfer protein)
- RORA (RAR related orphan receptor A)
- RRM2 (ribonucleotide reductase regulatory subunit M2)
- SELENBP1 (selenium binding protein 1)
- SLC26A2 (solute carrier family 26 member 2)
- SMARCD3 (SWI/SNF related BAF chromatin remodeling complex subunit D3)
- TPD52 (tumor protein D52)
- VDAC1 (voltage dependent anion channel 1)

Gene set: 19225562-TableS3
Study: PMID:19225562
Link: http://genesigdb.org/genesigdb/signaturedetail.jsp?signatureId=19225562-TableS3
